Organism: Mus musculus
Source: Enrichr library MGI Mammalian Phenotype Level 4 2024
Set type: genes associated with a phenotype
Resource: http://www.informatics.jax.org/

Genes (50):
- Vstm2a (V-set and transmembrane domain containing 2A)
- Npnt (nephronectin)
- Kif26b (kinesin family member 26B)
- Ret (ret proto-oncogene)
- Sall1 (spalt like transcription factor 1)
- Ncf1 (neutrophil cytosolic factor 1)
- Dact1 (dishevelled-binding antagonist of beta-catenin 1)
- Gli3 (GLI-Kruppel family member GLI3)
- Ilk (integrin linked kinase)
- Itga8 (integrin alpha 8)
- Amer1 (APC membrane recruitment 1)
- Timp2 (tissue inhibitor of metalloproteinase 2)
- Son (Son DNA binding protein)
- Zc3h8 (zinc finger CCCH type containing 8)
- Fmn1 (formin 1)
- Pbx1 (pre B cell leukemia homeobox 1)
- Tbx6 (T-box 6)
- Grip1 (glutamate receptor interacting protein 1)
- Grem1 (gremlin 1, DAN family BMP antagonist)
- Sall4 (spalt like transcription factor 4)
- Maz (MYC-associated zinc finger protein (purine-binding transcription factor))
- Rspo2 (R-spondin 2)
- Arhgap35 (Rho GTPase activating protein 35)
- Dlg1 (discs large MAGUK scaffold protein 1)
- Btbd1 (BTB domain containing 1)
- Bmp4 (bone morphogenetic protein 4)
- Acvr2b (activin receptor IIB)
- Eya1 (EYA transcriptional coactivator and phosphatase 1)
- Gen1 (GEN1, Holliday junction 5' flap endonuclease)
- Pds5a (PDS5 cohesin associated factor A)
- Ctnnbip1 (catenin beta interacting protein 1)
- Lamc1 (laminin, gamma 1)
- Notum (notum palmitoleoyl-protein carboxylesterase)
- Frem2 (Fras1 related extracellular matrix protein 2)
- Bag6 (BCL2-associated athanogene 6)
- Rere (arginine glutamic acid dipeptide (RE) repeats)
- Lrp4 (low density lipoprotein receptor-related protein 4)
- Pnkp (polynucleotide kinase 3'- phosphatase)
- Gdnf (glial cell line derived neurotrophic factor)
- Fras1 (Fraser extracellular matrix complex subunit 1)
- Gdf11 (growth differentiation factor 11)
- Frem1 (Fras1 related extracellular matrix protein 1)
- Rfk (riboflavin kinase)
- Hoxc10 (homeobox C10)
- Tyr (tyrosinase)
- Lin7c (lin-7 homolog C, crumbs cell polarity complex component)
- Edc3 (enhancer of mRNA decapping 3)
- Ptpn14 (protein tyrosine phosphatase, non-receptor type 14)
- Krt31 (keratin 31)
- Pax2 (paired box 2)

Gene set: Single Kidney MP:0003604
